microRNA set: cellular hyperosmotic response (GO:0071474)
Species: Mus musculus
Database: miEAA, GO Annotations indirect mature

microRNAs (3):
mmu-miR-30e-5p, mmu-miR-9-5p, mmu-miR-181a-5p
